Disease: peri-implant disease
Species: Danio rerio
Database: Alliance of Genome Resources disease annotations
Description: A periodontal disease affecting the structures surrounding and supporting dental implants.
Identifier: DOID:0070768
Parent terms: is a periodontal disease
Child terms with annotated genes: peri-implantitis (7)
Evidence codes: IEA electronic annotation

Associated genes (1):
- sod3a (superoxide dismutase 3, extracellular a): marker via orthology, IEA based on Sod3 (Rno)

Further genes annotated to more specific terms (7):
- ccr2 (C-C motif chemokine receptor 2)
- brinp3a.2 (BMP/retinoic acid inducible neural specific 3a, tandem duplicate 2)
- brinp3a.1 (BMP/retinoic acid inducible neural specific 3a, tandem duplicate 1)
- brinp3b (BMP/retinoic acid inducible neural specific 3b)
- ccl38.6 (chemokine (C-C motif) ligand 38, duplicate 6)
- ccl38.1 (chemokine (C-C motif) ligand 38, duplicate 1)
- ccr11.1 (chemokine (C-C motif) receptor 11.1)
